Structure: pyloric antrum
Species: Mus musculus
Database: Alliance of Genome Resources curated wild-type expression
Identifier: EMAPA:17891
Parent terms: part of stomach pyloric region
Aspect: anatomical structure

Genes expressed here (431):
- Pon3: (TS28, RT-PCR)
- Nefl: (TS28, RT-PCR)
- Pafah1b3 (platelet-activating factor acetylhydrolase, isoform 1b, subunit 3): (TS28, RT-PCR)
- Mns1: (TS28, RT-PCR)
- Wnt5a: (TS28, RT-PCR)
- Map2k6: (TS28, RT-PCR)
- Efs: (TS28, RT-PCR)
- Igkc: (TS28, RT-PCR)
- Dag1 (dystroglycan 1): (TS28, RT-PCR)
- Amy (amylase complex): (TS28, RT-PCR)
- Trac (T cell receptor alpha constant): (TS28, RT-PCR)
- Ace: (TS28, RT-PCR)
- Src: (TS28, RT-PCR)
- Adora1: (TS28, RT-PCR)
- Gpr19: (TS28, RT-PCR)
- Abi1: (TS28, RT-PCR)
- Psap: (TS28, RT-PCR)
- Atp1b1: (TS23, RNA in situ) PMID:21267068
- Bcar1: (TS28, RT-PCR)
- Wnt11 (WNT family member 11): (TS28, RT-PCR)
- Jak3: (TS28, RT-PCR)
- Eef1a2: (TS28, RT-PCR)
- Slc2a4: (TS28, RT-PCR)
- Hccs: (TS28, RT-PCR)
- Abcb1a: (TS28, RT-PCR)
- Atf3: (TS28, RT-PCR)
- Gast: (TS28, immunohistochemistry) PMID:31217582
- Cybb: (TS28, RT-PCR)
- Ltbr: (TS28, RT-PCR)
- Ache: (TS28, RT-PCR)
- Crip1: (TS28, RT-PCR)
- En1: (TS28, RT-PCR)
- Ccnd1: (TS28, RT-PCR)
- Itgb5: (TS28, RT-PCR)
- H2-D1: (TS28, RT-PCR)
- Tubb2a: (TS28, RT-PCR)
- Bcl6: (TS28, RT-PCR)
- Gpr65: (TS28, RT-PCR)
- Pla2g2c: (TS28, RT-PCR)
- Prkaca: (TS28, RT-PCR)
- Adk (adenosine kinase): (TS28, RT-PCR)
- Sox4: (TS28, RT-PCR)
- Bad: (TS28, RT-PCR)
- Map1lc3b: (TS21, RNA in situ) PMID:18069693
- Acta1: (TS28, RT-PCR)
- Mea1: (TS28, RT-PCR)
- Braf: (TS28, RT-PCR)
- Ret: (TS28, RT-PCR)
- Nos3: (TS28, RT-PCR)
- Fabp3: (TS28, RT-PCR)
- Glrp1: (TS28, RT-PCR)
- Ephb4: (TS28, RT-PCR)
- Tbxa2r: (TS28, RT-PCR)
- Trp53: (TS28, RT-PCR)
- Sqle: (TS28, RT-PCR)
- Cfi (complement component factor i): (TS28, RT-PCR)
- H2-DMa: (TS28, RT-PCR)
- Vegfa: (TS28, RT-PCR)
- Cox4i1: (TS28, RT-PCR)
- Tff3: (TS28, RT-PCR)
- Dvl3: (TS28, RT-PCR)
- Syp: (TS28, immunohistochemistry) PMID:31217582
- Vps35: (TS28, RT-PCR)
- Fgfr1: (TS28, RT-PCR)
- Hspb1 (heat shock protein family B (small) member 1): (TS28, RT-PCR)
- Ccng1: (TS28, RT-PCR)
- Fgf9: (TS28, RT-PCR)
- Myh11: (TS28, RT-PCR)
- Erbb3: (TS28, RT-PCR)
- Flt1 (FMS-like tyrosine kinase 1): (TS28, RT-PCR)
- Tgfa: (TS28, RT-PCR)
- Cd53: (TS28, RT-PCR)
- Lep (leptin): (TS28, RT-PCR)
- Kcnh1: (TS28, RT-PCR)
- Ptn: (TS28, RT-PCR)
- Fos: (TS28, RT-PCR)
- Mitf: (TS28, RT-PCR)
- Aqp4: (TS28, RT-PCR)
- Pdgfa (platelet derived growth factor, alpha): (TS28, RT-PCR)
- Fbp2: (TS28, RT-PCR)
- Mapk3: (TS28, RT-PCR)
- En2: (TS28, RT-PCR)
- Psen1: (TS28, RT-PCR)
- Cd22: (TS28, RT-PCR)
- Pou2af1 (POU domain, class 2, associating factor 1): (TS28, RT-PCR)
- Irs1: (TS28, RT-PCR)
- Cnr1: (TS28, RT-PCR)
- Opn1sw (opsin 1 (cone pigments), short-wave-sensitive (color blindness, tritan)): (TS28, RT-PCR)
- Shc3: (TS28, RT-PCR)
- Pkia: (TS28, RT-PCR)
- Myl6 (myosin, light polypeptide 6, alkali, smooth muscle and non-muscle): (TS28, RT-PCR)
- Cd4: (TS28, RT-PCR)
- Mtcp1: (TS28, RT-PCR)
- Camk4: (TS28, RT-PCR)
- Cd8a: (TS28, RT-PCR)
- Tpsab1: (TS28, RT-PCR)
- Fabp2: (TS28, RT-PCR)
- F7: (TS28, RT-PCR)
- Bax: (TS28, RT-PCR)
- Six2: (TS22, RNA in situ) PMID:19660448
- Limk1: (TS28, RT-PCR)
- Jup: (TS28, RT-PCR)
- Hgf: (TS28, RT-PCR)
- Sqstm1: (TS28, RT-PCR)
- Ywhaz: (TS28, RT-PCR)
- Itga3: (TS28, RT-PCR)
- Vcl: (TS28, RT-PCR)
- Gad1: (TS28, RT-PCR)
- Ccr4: (TS28, RT-PCR)
- Pml: (TS28, RT-PCR)
- Srms: (TS28, RT-PCR)
- Scx: (TS21, RNA in situ) PMID:19176584
- Edn1: (TS28, RT-PCR)
- Zfp354a: (TS28, RT-PCR)
- Nf1: (TS28, RT-PCR)
- Jak1: (TS28, RT-PCR)
- Drd5: (TS28, RT-PCR)
- Chuk: (TS28, RT-PCR)
- Hspa1l: (TS28, RT-PCR)
- Ezh2: (TS28, RT-PCR)
- Il2rg: (TS28, RT-PCR)
- Klk1b4: (TS28, RT-PCR)
- Hspa5: (TS28, RT-PCR)
- Sem1: (TS28, RT-PCR)
- Cd38 (CD38 antigen): (TS28, RT-PCR)
- Mcl1: (TS28, RT-PCR)
- Pepd: (TS28, RT-PCR)
- Itga6: (TS28, RT-PCR)
- Cd47: (TS28, RT-PCR)
- Rps29: (TS28, RT-PCR)
- Mapre1: (TS28, RT-PCR)
- Prkch: (TS28, RT-PCR)
- Kcnj2: (TS28, RT-PCR)
- Rhod (ras homolog family member D): (TS28, RT-PCR)
- Stat5a: (TS28, RT-PCR)
- Ezr: (TS28, RT-PCR)
- Csnk2a1: (TS28, RT-PCR)
- Slc2a1: (TS28, RT-PCR)
- Ptger2: (TS28, RT-PCR)
- Pafah1b2: (TS28, RT-PCR)
- Itgb2: (TS28, RT-PCR)
- Ddx3x: (TS28, RT-PCR)
- Htr2c: (TS28, RT-PCR)
- Gal: (TS28, RT-PCR)
- Hadh: (TS28, RT-PCR)
- Grid1: (TS28, RT-PCR)
- Chga: (TS28, RT-PCR)
- Kras: (TS28, RT-PCR)
- Itga5: (TS28, RT-PCR)
- Pon1 (paraoxonase 1): (TS28, RT-PCR)
- Cp: (TS28, RT-PCR)
- Abcg1: (TS28, RT-PCR)
- Vegfb: (TS28, RT-PCR)
- Sstr1: (TS28, RT-PCR)
- Cdh1: (TS28, RT-PCR)
- Tnf: (TS28, RT-PCR)
- Azgp1: (TS28, RT-PCR)
- Cck: (TS28, RT-PCR)
- Drd4: (TS28, RT-PCR)
- Hoxa2: (TS28, RT-PCR)
- Kit: (TS28, immunohistochemistry) PMID:28454120
- Ryk: (TS28, RT-PCR)
- Faf1 (Fas-associated factor 1): (TS28, RT-PCR)
- Bcl2: (TS28, RT-PCR)
- Rora: (TS28, RT-PCR)
- Flot2: (TS28, RT-PCR)
- Tac2: (TS28, RT-PCR)
- Gstt2: (TS28, RT-PCR)
- Sdf4 (stromal cell derived factor 4): (TS28, RT-PCR)
- Irf9 (interferon regulatory factor 9): (TS28, RT-PCR)
- Mag (myelin-associated glycoprotein): (TS28, RT-PCR)
- Itga7 (integrin alpha 7): (TS28, RT-PCR)
- Arg1: (TS28, RT-PCR)
- Ube2h: (TS28, RT-PCR)
- Htr2b: (TS28, RT-PCR)
- Ccnd2: (TS28, RT-PCR)
- Ada: (TS28, RT-PCR)
- Stat5b: (TS28, RT-PCR)
- Bcl2l1: (TS28, RT-PCR)
- Nt5e: (TS28, RT-PCR)
- Psmc1: (TS28, RT-PCR)
- Cdk5: (TS28, RT-PCR)
- Oprk1: (TS28, RT-PCR)
- Pde3a: (TS28, immunohistochemistry) PMID:28454120
- Sst: (TS28, RT-PCR)
- Gla: (TS28, RT-PCR)
- Ptger3: (TS28, RT-PCR)
- Bid: (TS28, RT-PCR)
- Pvalb: (TS28, RT-PCR)
- Cnbp: (TS28, RT-PCR)
- Prlr: (TS28, RT-PCR)
- Ngf (nerve growth factor): (TS28, RT-PCR)
- Ccna2 (cyclin A2): (TS28, RT-PCR)
- Id1: (TS28, RT-PCR)
- Igf1r: (TS28, RT-PCR)
- Vil1: (TS28, RT-PCR)
- Ccl9: (TS28, RT-PCR)
- Slc6a11: (TS28, RT-PCR)
- Notch3: (TS28, RT-PCR)
- Ppm1g: (TS28, RT-PCR)
- Laptm4a: (TS28, RT-PCR)
- Tsg101: (TS28, RT-PCR)
- Brca2: (TS28, RT-PCR)
- Hsph1: (TS28, RT-PCR)
- Usp10: (TS28, RT-PCR)
- H2-DMb1: (TS28, RT-PCR)
- Myl4: (TS28, RT-PCR)
- Scg2: (TS28, RT-PCR)
- Itga2: (TS28, RT-PCR)
- Oaz1: (TS28, RT-PCR)
- Nid1 (nidogen 1): (TS28, RT-PCR)
- Rgl2: (TS28, RT-PCR)
- Slc23a3: (TS28, RT-PCR)
- Ptger1: (TS28, RT-PCR)
- Igfbp7: (TS28, RT-PCR)
- Ccr5: (TS28, RT-PCR)
- Sox15: (TS28, RT-PCR)
- Nos1: (TS28, RT-PCR)
- Plk4: (TS28, RT-PCR)
- Hoxc8: (TS28, RT-PCR)
- Cebpz: (TS28, RT-PCR)
- Dnajc3: (TS28, RT-PCR)
- Gria1: (TS28, RT-PCR)
- Serpinb5: (TS28, RT-PCR)
- Laptm5: (TS28, RT-PCR)
- Rara: (TS28, RT-PCR)
- Nefh: (TS28, RT-PCR)
- Bag1: (TS28, RT-PCR)
- Adcy4: (TS28, RT-PCR)
- Gnb1: (TS28, RT-PCR)
- Gria2: (TS28, RT-PCR)
- Uchl1: (TS21, immunohistochemistry) PMID:12798294
- Hoxd3: (TS28, RT-PCR)
- Tank: (TS28, RT-PCR)
- Ms4a1: (TS28, RT-PCR)
- Sstr3: (TS28, RT-PCR)
- Prkcg: (TS28, RT-PCR)
- Ptpn11: (TS28, RT-PCR)
- Prkcq: (TS28, RT-PCR)
- Cacnb3: (TS28, RT-PCR)
- Htr1b: (TS28, RT-PCR)
- Ntf3: (TS28, knock-in reporter) PMID:20387078; (TS23, knock-in reporter) PMID:20387078; 1 more
- Slc1a2: (TS28, RT-PCR)
- Cdc42: (TS28, RT-PCR)
- Itgb1: (TS28, RT-PCR)
- Lpar1: (TS28, RT-PCR)
- Mnat1: (TS28, RT-PCR)
- Fkbp5: (TS28, RT-PCR)
- Tubb4a: (TS28, RT-PCR)
- Ocln: (TS28, RT-PCR)
- Slc11a1 (solute carrier family 11 (proton-coupled divalent metal ion transporters), member 1): (TS28, RT-PCR)
- Jun: (TS28, RT-PCR)
- Pdx1: (TS24, knock-in reporter) PMID:8631275; (TS28, RT-PCR)
- Fas: (TS28, RT-PCR)
- Akt1: (TS28, RT-PCR)
- Xrcc1: (TS28, RT-PCR)
- Nos2: (TS28, RT-PCR)
- Eno2: (TS28, RT-PCR)
- Gcg: (TS28, RT-PCR)
- Aurkb: (TS28, RT-PCR)
- Sox9: (TS28, RT-PCR)
- St8sia1: (TS28, RT-PCR)
- Prkcd: (TS28, RT-PCR)
- Erbb2: (TS28, RT-PCR)
- Plcg1: (TS28, RT-PCR)
- Slc26a2: (TS28, RT-PCR)
- F8: (TS28, RT-PCR)
- Egf: (TS28, RT-PCR)
- Fgd1 (FYVE, RhoGEF and PH domain containing 1): (TS28, RT-PCR)
- Ghrh: (TS28, RT-PCR)
- Gcsam: (TS28, RT-PCR)
- Fnta: (TS28, RT-PCR)
- Lyn: (TS28, RT-PCR)
- Idh2: (TS28, RT-PCR)
- Rpsa: (TS28, RT-PCR)
- Penk: (TS28, RT-PCR)
- Pde1c: (TS28, RT-PCR)
- Oprd1: (TS28, RT-PCR)
- Kcnj3: (TS28, RT-PCR)
- Prdx3: (TS28, RT-PCR)
- Igh-V7183: (TS28, RT-PCR)
- Lamb3: (TS28, RT-PCR)
- Pnoc: (TS28, RT-PCR)
- Hoxb5: (TS28, RT-PCR)
- Dad1 (defender against cell death 1): (TS28, RT-PCR)
- Eef1a1: (TS28, RT-PCR)
- Ghr: (TS28, RT-PCR)
- Mdm2: (TS28, RT-PCR)
- Atp6v0d1: (TS28, RT-PCR)
- Rtkn: (TS28, RT-PCR)
- Xiap: (TS28, RT-PCR)
- Cnr2: (TS28, RT-PCR)
- Ywhah: (TS28, RT-PCR)
- Ccr2 (C-C motif chemokine receptor 2): (TS28, RT-PCR)
- Drd3: (TS28, RT-PCR)
- Prkar2a: (TS28, RT-PCR)
- Jund: (TS28, RT-PCR)
- P2ry1: (TS28, RT-PCR)
- Bak1: (TS28, RT-PCR)
- Sox7: (TS28, RT-PCR)
- Camk2b: (TS28, RT-PCR)
- Dcc: (TS21, immunohistochemistry) PMID:12798294
- Scg3: (TS28, RT-PCR)
- Utrn: (TS28, RT-PCR)
- Kcnma1: (TS28, RT-PCR)
- Tjp1: (TS28, RT-PCR)
- Popdc2: (TS28, knock-in reporter) PMID:18189275; (TS28, RNA in situ) PMID:18189275
- Tubb5: (TS28, RT-PCR)
- Dio1: (TS28, RT-PCR)
- Cd79b: (TS28, RT-PCR)
- Dgcr2: (TS28, RT-PCR)
- Cidec: (TS28, RT-PCR)
- Cdx2: (TS28, RT-PCR)
- Gas1: (TS28, RT-PCR)
- Alas2: (TS28, RT-PCR)
- Prkca: (TS28, RT-PCR)
- Oprl1: (TS28, RT-PCR)
- Prkcz: (TS28, RT-PCR)
- mt-Nd3: (TS28, RT-PCR)
- Ptgir: (TS28, RT-PCR)
- Frk: (TS28, RT-PCR)
- Casp2: (TS28, RT-PCR)
- Slc6a9: (TS28, RT-PCR)
- Notch4 (notch 4): (TS28, RT-PCR)
- Htr1d: (TS28, RT-PCR)
- Lmnb1: (TS28, RT-PCR)
- Sox2: (TS28, RT-PCR)
- Nr2c2: (TS28, RT-PCR)
- Cd40: (TS28, RT-PCR)
- Brca1: (TS28, RT-PCR)
- Sox6 (SRY (sex determining region Y)-box 6): (TS28, RT-PCR)
- Cyp7b1: (TS28, RT-PCR)
- Prdx2: (TS28, RT-PCR)
- Col4a1: (TS28, RT-PCR)
- Pon2: (TS28, RT-PCR)
- Hoxa5: (TS28, RT-PCR)
- Vip: (TS28, RT-PCR)
- Gdnf: (TS28, RT-PCR)
- Ctcf: (TS28, RT-PCR)
- Cd2: (TS28, RT-PCR)
- Map4k2: (TS28, RT-PCR)
- Hspa4l: (TS28, RT-PCR)
- Ccndbp1: (TS28, RT-PCR)
- Adcy5: (TS28, RT-PCR)
- Bmp8a: (TS28, RT-PCR)
- Apc: (TS28, RT-PCR)
- Igh-8: (TS28, RT-PCR)
- Map3k1: (TS28, RT-PCR)
- Cd247: (TS28, RT-PCR)
- Ntan1: (TS28, RT-PCR)
- Cr1l: (TS28, RT-PCR)
- Notch2: (TS28, RT-PCR)
- Hspg2: (TS28, RT-PCR)
- Lepr: (TS28, RT-PCR)
- Dvl2: (TS28, RT-PCR)
- Smc2: (TS28, RT-PCR)
- Pdia3: (TS28, RT-PCR)
- Hoxb6: (TS28, RT-PCR)
- Cd55: (TS28, RT-PCR)
- Cxcl12: (TS28, RT-PCR)
- Ywhaq: (TS28, RT-PCR)
- Stat3 (signal transducer and activator of transcription 3): (TS28, RT-PCR)
- Ccnb1: (TS28, RT-PCR)
- Clu (clusterin): (TS24, RNA in situ) PMID:8354695; (TS26, RNA in situ) PMID:8354695
- Hars1: (TS28, RT-PCR)
- Dnajc2: (TS28, RT-PCR)
- Rida: (TS28, RT-PCR)
- Hsd3b5: (TS28, RT-PCR)
- Igf2r: (TS28, RT-PCR)
- Zfp36l1: (TS28, RT-PCR)
- Fadd: (TS28, RT-PCR)
- Gck: (TS28, RT-PCR)
- Cd44: (TS28, RT-PCR)
- Cd8b1: (TS28, RT-PCR)
- Hoxa6: (TS28, RT-PCR)
- Ptpn18: (TS28, RT-PCR)
- Trbv14 (T cell receptor beta, variable 14): (TS28, RT-PCR)
- Rras (RAS oncogene related): (TS28, RT-PCR)
- Cep250 (centrosomal protein 250): (TS28, RT-PCR)
- Prkacb: (TS28, RT-PCR)
- Stat1: (TS28, RT-PCR)
- Igf2 (insulin-like growth factor 2): (TS28, RT-PCR)
- Slc1a1 (solute carrier family 1 (neuronal/epithelial high affinity glutamate transporter, system Xag), member 1): (TS28, RT-PCR)
- Ppox: (TS28, RT-PCR)
- Tkt: (TS28, RT-PCR)
- Rps4x: (TS28, RT-PCR)
- Ilk: (TS28, RT-PCR)
- Gsdme (gasdermin E): (TS28, RT-PCR)
- Ctnnb1: (TS28, RT-PCR)
- Ak2: (TS28, RT-PCR)
- Anxa5: (TS28, RT-PCR)
- Rad21: (TS28, RT-PCR)
- Grb2: (TS28, RT-PCR)
- Itgb4: (TS28, RT-PCR)
- Htr3a (5-hydroxytryptamine (serotonin) receptor 3A): (TS28, RT-PCR)
- Myf5: (TS28, RT-PCR)
- Mcm7: (TS28, RT-PCR)
- Tfb2m: (TS28, RT-PCR)
- Isl1: (TS28, RT-PCR) PMID:21220053
- Ptk2: (TS28, RT-PCR)
- Zfp36: (TS28, RT-PCR)
- Wnt5b: (TS28, RT-PCR)
- Plcb1: (TS28, RT-PCR)
- Cftr: (TS28, RT-PCR)
- Kpna2: (TS28, RT-PCR)
- Klf3: (TS28, RT-PCR)
- Kpna1: (TS28, RT-PCR)
- Dsc2: (TS28, RT-PCR)
- Itga4: (TS28, RT-PCR)
- Pkib: (TS28, RT-PCR)
- Tmpo: (TS28, RT-PCR)
- Clgn: (TS28, RT-PCR)
- Mapk1: (TS28, RT-PCR)
- Slc6a13: (TS28, RT-PCR)
- Apoe: (TS28, RT-PCR)
- Slc6a12: (TS28, RT-PCR)
- Gcdh: (TS28, RT-PCR)
- Sstr2: (TS28, RT-PCR)
- Calb2: (TS28, RT-PCR)
- Mtnr1a: (TS28, RT-PCR)
- Prkar1b (protein kinase, cAMP dependent regulatory, type I beta): (TS28, RT-PCR)
- Ei24: (TS28, RT-PCR)
- Lgals3bp: (TS28, RT-PCR)
- Rnase1: (TS28, RT-PCR)
- Jak2: (TS28, RT-PCR)
- Prkd1 (protein kinase D1): (TS28, RT-PCR)
- Irgm1: (TS28, RT-PCR)
- Elavl2: (TS28, RT-PCR)
- Chgb: (TS28, RT-PCR)
- Fpgs: (TS28, RT-PCR)
- Notch1: (TS28, RT-PCR)
